# Breast_Desmedt08_469genes_ESR1_Module

Organism: Homo sapiens
Source: GeneSigDB
Tissue: Breast
Study organism: Human
Platform: affy_U133Plus2
Source paper: PMID 18698033, tableS1-ESR11

Supplementary Table 1-ESR1 Gene Module; ER-phenotype gene module; the module was populated by genes being significantly correlated to ESR1 as determined by a cross-validation strategy in a meta-analytical framework 

Genes (469):
AAGAB, AAR2, ABAT, ABCA3, ABCC8, ABCD3, ABCF1, ABHD14A, ABLIM3, ABTB2, AC008810.1, AC040173.1, ACOX2, ACOX3, ACTR3B, ADAMTS1, ADAMTS3, ADGRG6, ADGRL2, ADIPOR2, ADORA2B, AFTPH, AGR2, AGTR1, AKR7A3,
ALCAM, AMIGO2, ANXA9, APBB2, APBB3, APH1B, AREG, ART3, ASAH1, ASTN2, ATP9A, B3GNT3, BACE2, BBS1, BCAS1, BCL11A, BCOR, BEX1, BIN1, BMAL2, BMERB1, BTG3, C14orf93, C1orf21, C21orf91,
C3orf18, C3orf52, CA12, CACFD1, CACNG1, CALML5, CAMK2N1, CAMLG, CAPN6, CBFA2T3, CBS, CCL20, CCNJ, CCNO, CCT4, CD24P4, CD2BP2, CD8B, CDK20, CDK5RAP3, CEBPG, CERS4, CFAP298, CFAP45, CFB,
CHAD, CHI3L1, CHI3L2, CHST2, CIAO3, CIB1, CIRBP, CITED1, CLBA1, CLGN, CLIC3, CLIP4, CNNM4, COA3, COASY, COL9A3, COQ6, COX6C, CP, CPB1, CRABP1, CREB3L2, CREBL2, CRYAB, CRYBG1,
CSGALNACT1, CSTA, CSTB, CTNND2, CTSF, CX3CL1, CXADR, CXCL1, CXCL2, CXCL8, CYB5R1, CYP2B6, CYP39A1, DCPS, DCXR, DDC, DEFB1, DHCR24, DHRS2, DIO1, DKK1, DMAC2, DNAAF1, DNAJC1, DNAJC12,
DNALI1, DNASE1L2, DSC2, DUSP13B, DUSP5, DYNC1LI2, DZANK1, ECI1, EEF1A2, EEIG1, EGLN2, EGR3, ELOVL2, ELOVL5, EMP2, EPHX3, EPS15L1, ERBB4, ESR1, ETNK2, EVL, EXD2, F7, FABP5P11, FABP7,
FAM107A, FAM114A2, FAM13B, FAM171A1, FAM174B, FAM234B, FBP1, FDXR, FGFBP1, FNIP1, FOLR1, FOXA1, FOXC1, FUT8, FZD7, FZD9, GABRP, GALNS, GALNT3, GALNT6, GALNT7, GARS1, GATA3, GATA6, GDF15,
GFOD1, GFRA1, GLI3, GLRB, GLS2, GNAI1, GOLGA1, GP2, GPD1L, GPM6B, GPR162, GPR37, GPRC5A, GRAMD2B, GRIA2, GSTM3, GSTZ1, GUCY1A1, GUSBP3, HACD1, HDAC11, HDAC2, HEBP1, HEMK2, HEXIM1,
HHAT, HIVEP1, HIVEP2, HSD17B2, HSD17B4, HSPA2, HSPB1, HYOU1, IARS2, ICAM1, ID4, IDH2, IER3, IFT38, IFT70A, IFT88, IGF2BP2, IL12RB2, IL6ST, IL7, IMPA2, INAVA, ING2, INPP5J, IRS1,
IRX4, IRX5, JOSD1, JUP, KCNJ3, KCNK5, KCNMB1, KHDRBS3, KIAA0040, KIAA0753, KIF13B, KIF16B, KLF5, KLHL7, KLK5, KLK9, KRT16, KRT23, KRT86, LAD1, LDHB, LDLRAD4, LMO4, LRBA, LRIG1,
LRP2, LY6D, MACROH2A2, MALL, MAN2B2, MAPRE2, MARCO, MARK1, MATCAP2, MATN4, MCCC2, MDFI, MFHAS1, MGMT, MICALL1, MINDY1, MIPEP, MISP, MKS1, MMP12, MPG, MPHOSPH6, MREG, MRPS27, MRPS30,
MSN, MST1, MSX2, MYB, MYLIP, NAT1, NCALD, NDE1, NDUFAF1, NDUFAF3, NEDD4L, NEK4, NFIL3, NHERF1, NMB, NME5, NMU, NOS1AP, NOTCH1, NR2E3, NUBP1, OCEL1, ODC1, OGFRL1, OVGP1,
OVOL2, PAXIP1, PCDH8, PDCD4, PDZK1, PEX12, PEX7, PGBD5, PGR, PHGDH, PIGQ, PIGT, PIGV, PKP1, PLA2G10, PLA2G4A, PLAAT1, PLAT, PLOD3, PLS1, PNPO, POLR2L, PRAME, PRKX, PROM1,
PRR13, PRR15L, PRSS23, PTGFR, PTPN13, PTPRT, PTPRZ1, PTX3, PVALB, QDPR, RAB11FIP1, RAB26, RAB4B, RAMP1, RBKS, RBM38, RBM47, RBMS1, RCAN1, REEP5, RELB, REPS2, RETREG1, RIC8B, RLN2,
RND3, RNF43, ROGDI, RPH3AL, RPP25, RPS6KA4, RSAD1, RYR1, S100A1, S100A6, S100A9, SACS, SATB1, SCCPDH, SCPEP1, SCUBE2, SEC14L2, SEPHS1, SERPINA3, SERPINA5, SERPINB5, SERPINB6, SERPINB8, SFT2D2, SIDT1,
SIX3, SLC13A3, SLC15A1, SLC16A6, SLC22A4, SLC27A2, SLC38A1, SLC5A6, SLC67A1, SLC6A14, SLC9A1, SLC9A6, SNORA75, SNRNP25, SOD2, SORD, SOX10, SOX11, SOX12, SPOP, SPR, SRD5A1, SREBF1, SRM, SSBP2,
SSH3, STAC, STBD1, STEAP3, STUB1, SURF1, SYBU, SYNJ2BP, SYNM, SYT13, TBC1D9, TBX3, TCEAL4, TCF7L1, TCN2, TESMIN, TEX264, TFF1, TFF3, TFRC, THNSL2, THOC5, TJP3, TM4SF1, TMEM80,
TMEM9B, TMSB15A, TNFRSF11A, TNNT1, TOB1, TOM1L1, TP53BP2, TPD52, TPSG1, TRIM2, TRIM29, TRMT11, TSPO, TTC12, TTYH1, TUFT1, TUT4, UBE2E3, UBXN8, UCHL1, UCK2, UEVLD, UGT8, UQCC1, UQCRH,
USB1, VGLL1, VLDLR, WASF3, WDR25, WFDC2, XBP1, YBX3, ZIC1, ZMYND10, ZMYND8, ZNF217, ZNF226, ZNF239, ZNF263, ZNF281, ZNF446, ZNF552, ZNF625
